Fluorouracil Metabolism Pathway
Homo sapiens, SMPDB, Enrichment Map gene sets

Identifier: SMP0000608

Genes (1):
TYMS
